Organism: Homo sapiens
Source: Harmonizome dataset GO Molecular Function Annotations 2015
Set type: molecular function

Genes (10):
- KCNA2 (potassium voltage-gated channel subfamily A member 2)
- KCNA3 (potassium voltage-gated channel subfamily A member 3)
- KCNA5 (potassium voltage-gated channel subfamily A member 5)
- KCNB1 (potassium voltage-gated channel subfamily B member 1)
- KCND2 (potassium voltage-gated channel subfamily D member 2)
- KCND3 (potassium voltage-gated channel subfamily D member 3)
- KCNIP2 (potassium voltage-gated channel interacting protein 2)
- KCNK18 (potassium two pore domain channel subfamily K member 18)
- KCNK2 (potassium two pore domain channel subfamily K member 2)
- REST (RE1 silencing transcription factor)

Set: outward rectifier potassium channel activity
Catalysis of the transmembrane transfer of a potassium ion by an outwardly-rectifying voltage-gated channel. An outwardly rectifying current-voltage relation is one where at any given driving force the outward flow of K+ ions exceeds the inward flow for the opposite driving force. (Gene Ontology, GO_0015271)
Link: http://amigo.geneontology.org/amigo/term/GO:0015271
